Trichodesmium thiebautii: curated Gene Ontology annotations
Source: UniProt-GOA
Evidence codes: ISS sequence or structural similarity

glutamine synthetase activity (molecular function, GO:0004356)
- glnA (Glutamine synthetase): enables, ISS

cytoplasm (cellular component, GO:0005737)
- glnA: located in, ISS
